microRNA set: Klf2
Species: Mus musculus
Database: miEAA, miRTarBase mature

microRNAs (2):
- mmu-miR-181a-5p
- mmu-miR-30e-5p
